Organism: Gallus gallus
Source: Gene Ontology annotations
Aspect: biological process
Evidence codes: IEA electronic annotation

Genes annotated directly (3):
- AHR1A (aryl hydrocarbon receptor 1 alpha): involved in, IEA
- IKZF3 (IKAROS family zinc finger 3): involved in, IEA
- MZB1: involved in, IEA

Further genes annotated to more specific terms (24):
A0A3Q2TUG5, A0A8V0XN35, A0A8V0YJ50, ATM, BCL2, BCL6, CD38, CD74, CD81, CLCF1, EPHB2, MIF, MSH6, NCKAP1L, NFATC2, P01875, PMS2, PTPRC, RC3H1, SASH3, TFRC, TNFRSF13B, TNFRSF21, VAV3

GO term: regulation of B cell proliferation
Any process that modulates the frequency, rate or extent of B cell proliferation.
Identifier: GO:0030888
Synonyms: regulation of B lymphocyte proliferation; regulation of B-cell proliferation; regulation of B-lymphocyte proliferation
Parent terms: is a regulation of lymphocyte proliferation; is a regulation of B cell activation
Regulates: regulates B cell proliferation
Child terms with annotated genes: negative regulation of B cell proliferation (4); positive regulation of B cell proliferation (20)
